Organism: Mus musculus
Source: miEAA, miRWalk Pathways mature

microRNAs (2):
- mmu-miR-324-3p
- mmu-miR-30e-5p

microRNA set: P06587 Nicotine pharmacodynamics pathway
